Organism: Mus musculus
Source: TFLink, small- and large-scale evidence

Targets (3341):
1110004F10Rik, 1700056E22Rik, 1700069L16Rik, 1810024B03Rik, 2010109A12Rik, 2010315B03Rik, 2310022A10Rik, 2410002F23Rik, 2510039O18Rik, 3110001I22Rik, 3110070M22Rik, 4833439L19Rik, 4930447C04Rik, 4930519P11Rik, 4930558K02Rik, 4933406P04Rik, 4933427D14Rik, 4933430I17Rik, 5730507C01Rik, 9030612E09Rik, 9430015G10Rik, A330017A19Rik, A930002H24Rik, Aaas, Aacs,
Aasdh, Abca14, Abca17, Abca3, Abcb10, Abcb4, Abcc4, Abcd4, Abcf1, Abhd15, Abhd17a, Abhd17b, Abhd17c, Abhd18, Abhd3, Abhd4, Abhd5, Abi1, Abi2, Ablim1, Ablim3, Abr, Abt1, Acaca, Acad12,
Acadsb, Acat1, Acbd4, Acbd6, Acer2, Acin1, Acot7, Acp2, Acp6, Acsf2, Acsf3, Acsl3, Acss2, Actb, Actg1, Actl6b, Actn1, Actr2, Acvr2a, Acy3, Ada, Adad1, Adam10, Adam5, Adamts14,
Adamts2, Adamts3, Adamtsl5, Adarb1, Adat1, Adcy3, Adgrb1, Adgre5, Adgrl2, Adgrv1, Adi1, Adnp, Adora2b, Adprm, Adprs, Adrm1, Aen, Aff1, Afg3l1, Afg3l2, Afmid, Agfg1, Agk, Ago1, Agrn,
Agtpbp1, Ahdc1, Ahi1, Aimp1, Aip, Ajuba, Ak5, Akap10, Akap11, Akap7, Akap8, Akirin1, Akr1a1, Akt1, Akt3, Alad, Aldh1a2, Aldh3a2, Aldh7a1, Alg1, Alg12, Alg2, Alg5, Alkbh3, Alpl,
Alyref, Ambra1, Amdhd2, Amer3, Ammecr1l, Amotl2, Anapc11, Anapc13, Anapc5, Anapc7, Ankle2, Ankmy2, Ankrd13a, Ankrd16, Ankrd33b, Ankrd40, Ankrd46, Ankrd52, Ankrd54, Ankrd6, Anks1, Anp32a, Antkmt, Anxa11, Ap1g1,
Ap1s1, Ap2b1, Ap2m1, Ap3m1, Ap3s2, Ap4b1, Ap4e1, Ap4m1, Ap5z1, Apba1, Apba2, Apbb2, Apbb3, Apc, Apex1, Api5, Aplp1, Appl1, Appl2, Aptx, Arb2a, Arf1, Arfgef1, Arfgef2, Arfip1,
Arfip2, Arfrp1, Arhgap1, Arhgap21, Arhgap22, Arhgap26, Arhgap35, Arhgap39, Arhgef1, Arhgef10l, Arhgef11, Arhgef12, Arhgef16, Arhgef17, Arhgef2, Arhgef7, Arid2, Arid4a, Arih1, Ark2n, Arl14ep, Arl4c, Arl5b, Arl6ip4, Arl6ip5,
Arl8a, Arl8b, Armc10, Armh1, Armh3, Arpc4, Arrb1, Arrdc1, Arrdc3, Arsa, Arsg, Art5, Artn, Arvcf, Asah1, Ascc3, Ascl4, Asf1a, Asic2, Asph, Asphd2, Atad1, Atad2b, Atad5, Atf6,
Atf6b, Atf7ip, Atf7ip2, Atg101, Atg16l1, Atg4c, Atg5, Atl1, Atmin, Atp10d, Atp11a, Atp1b2, Atp2a2, Atp2b1, Atp2c1, Atp5f1c, Atp5mc2, Atp5mc3, Atp5me, Atp5mk, Atp5pd, Atp5po, Atp6v0a1, Atp6v0a4, Atp6v0b,
Atp6v0c, Atp6v1a, Atp6v1b2, Atp6v1e1, Atp6v1g2, Atp6v1h, Atp7a, Atp8b2, Atp9b, Atpaf1, Atrip, Atrn, Atxn10, Atxn2, Atxn2l, Atxn3, Atxn7l1, Atxn7l2, Atxn7l3b, Auh, Aunip, Aup1, Aurkb, Aven, AW554918,
Azin1, B3galt1, B3gnt2, B3gnt7, B3gnt9, B4galnt2, B4galt1, B4galt5, B4galt7, Bace2, Bach1, Bag1, Baiap2, Banp, Barhl1, Barx2, Batf2, Baz1b, Baz2a, Baz2b, Bbip1, Bbs1, BC049762, Bcam, Bcap29,
Bcat2, Bcl10, Bcl2l13, Bcl6, Bcl7a, Bcl7b, Bcl7c, Bcl9, Bclaf1, Bcr, Bend6, Bet1, Bfar, Bhlhe40, Bicd2, Bicdl1, Bicdl2, Bin2, Birc5, Bivm, Blmh, Bloc1s2, Bloc1s5, Bltp1, Bmf,
Bmp1, Bmp7, Bmpr1a, Bmpr2, Bms1, Bmyc, Bnc2, Bnip2, Bod1, Bod1l, Bola2, Bola3, Boll, Bptf, Braf, Brat1, Brca2, Brd10, Brd2, Brd4, Brd8, Brf1, Brf2, Bri3bp, Brix1,
Brk1, Brms1, Brms1l, Brpf3, Brsk1, Bscl2, Btbd6, Btbd8, Btbd9, Bub1, Bud13, Bud31, Bzw2, C1galt1, C1qbp, C1ql1, C1ql4, C1ra, C2cd2l, C2cd5, Ca2, Caap1, Cab39, Cachd1, Cacna1a,
Cacna1h, Cacna2d1, Cacnb3, Cacng2, Cacng3, Cacybp, Cad, Cadm1, Cage1, Calb2, Calm1, Calm2, Calm3, Calu, Camkk2, Camkmt, Camsap2, Capn1, Capn15, Capn2, Capns1, Caprin1, Capzb, Carmil1, Carnmt1,
Cars1, Cartpt, Caskin1, Casp6, Casp9, Catsper2, Cbfa2t3, Cbl, Cblc, Cbln3, Cbr4, Cby1, Cc2d1b, Ccar1, Ccar2, Ccdc102a, Ccdc107, Ccdc124, Ccdc126, Ccdc134, Ccdc136, Ccdc14, Ccdc158, Ccdc162, Ccdc40,
Ccdc43, Ccdc57, Ccdc62, Ccdc63, Ccdc71, Ccdc73, Ccdc82, Ccdc85b, Ccdc85c, Ccdc88a, Ccdc9, Ccdc92b, Cchcr1, Ccn2, Ccna2, Ccnb2, Ccnc, Ccnd1, Ccng2, Ccni, Ccnt1, Ccny, Ccsap, Cct4, Cct7,
Cct8, Ccz1, Cd320, Cd47, Cdadc1, Cdc14a, Cdc14b, Cdc16, Cdc37, Cdc42ep1, Cdc42ep4, Cdc42ep5, Cdc50b, Cdc5l, Cdc7, Cdc73, Cdca2, Cdh10, Cdin1, Cdip1, Cdipt, Cdiptos, Cdk1, Cdk11b, Cdk2ap1,
Cdk4, Cdk5, Cdk5rap1, Cdk5rap2, Cdk5rap3, Cdkn1a, Cdkn2a, Cdon, Cdv3, Cdx1, Cdyl2, Cebpa, Cebpz, Cecr2, Celf5, Celf6, Celsr3, Cenpe, Cenpi, Cenpk, Cenpp, Cenps, Cenpt, Cenpu, Cep104,
Cep131, Cep152, Cep164, Cep250, Cep290, Cep63, Cep72, Cep83, Cep95, Cept1, Cfap210, Cfap298, Cfap52, Cfap54, Cfl2, Cggbp1, Cgn, Cgref1, Chadl, Champ1, Chchd5, Chchd6, Chchd7, Chd4, Chd6,
Chd7, Chd8, Chd9, Cherp, Chic2, Chka, Chmp5, Chmp6, Chmp7, Chordc1, Chp1, Chpf2, Chrnb2, Chrnb4, Chst10, Chst5, Chst8, Ciao2b, Ciao3, Cib1, Cib2, Cibar1, Cilk1, Cipc, Cirbp,
Cirsr, Cisd1, Cit, Ciz1, Ckap5, Clcn2, Clcn6, Cldn23, Cldn7, Clec4g, Clic1, Clk4, Cln5, Clp1, Clpp, Cltc, Cmas, Cmss1, Cmtr1, Cnih3, Cnih4, Cnn3, Cnnm3, Cnot1, Cnot10,
Cnot2, Cnot6, Cnot8, Cnpy1, Cntd1, Cntnap5c, Coa3, Coa5, Coasy, Cog2, Cog5, Coil, Col13a1, Col23a1, Col6a2, Commd1, Commd1b, Commd2, Commd5, Comt, Cop1, Copb1, Copb2, Copg1, Cops2,
Cops3, Cops4, Cops6, Cops7a, Cops7b, Cops8, Coq3, Coro1c, Cox11, Cox15, Cox17, Cox18, Cox19, Cox7a2, Coxfa4, Cpeb3, Cpm, Cpne1, Cpsf1, Cpsf3, Cpsf4l, Cpsf6, Cpt1b, Cptp, Cpxm2,
Cpz, Crb2, Crbn, Creb1, Crebl2, Creld2, Crem, Crip1, Crip2, Crocc, Crtac1, Crtc1, Cryzl1, Csnk2b, Cspp1, Csrnp2, Csrp2, Cstf2t, Ctbp2, Ctcf, Ctdp1, Ctdspl, Ctf1, Cthrc1, Ctnnb1,
Ctsa, Ctu1, Ctu2, Cul3, Cul4a, Cul7, Cutc, Cwc25, Cwc27, Cx3cl1, Cxadr, Cyb5d1, Cyp51, Cyria, Cyrib, D16Ertd472e, D5Ertd579e, Dab2, Dab2ip, Dad1, Dazap1, Dbf4, Dbil5, Dbn1, Dbnl,
Dbr1, Dcaf10, Dcaf13, Dcakd, Dcbld1, Dclre1b, Dcp1a, Dctd, Dctn5, Dcun1d5, Ddb1, Ddost, Ddrgk1, Ddx1, Ddx20, Ddx25, Ddx39a, Ddx39b, Ddx4, Ddx41, Ddx46, Ddx47, Ddx50, Ddx55, Ddx56,
Deaf1, Def8, Degs1, Dennd1a, Dennd6b, Depdc5, Desi2, Det1, Dffb, Dgat1, Dgat2, Dgcr6, Dgcr8, Dgkz, Dhcr24, Dhps, Dhrs1, Dhrs13, Dhx16, Dhx29, Dhx30, Dhx32, Dhx33, Dhx38, Dhx8,
Diaph1, Dip2a, Disp3, Dkk3, Dlat, Dlc1, Dlgap4, Dll3, Dll4, Dlst, Dmap1, Dmtf1, Dnai4, Dnai7, Dnajb1, Dnajb2, Dnajb9, Dnajc11, Dnajc17, Dnajc18, Dnajc19, Dnajc2, Dnajc22, Dnajc24, Dnajc27,
Dnajc5, Dnajc7, Dnajc8, Dnhd1, Dnm1, Dnm2, Dnmt3a, Dnpep, Dnttip1, Dnttip2, Dock9, Dohh, Dok1, Donson, Dop1a, Dot1l, Dph1, Dph5, Dph6, Dpm1, Dpp8, Dpp9, Dpy19l4, Dpysl2, Dr1,
Dram1, Dram2, Drg1, Drg2, Dsn1, Dst, Dstyk, Dtd1, Dtnb, Dtwd1, Dtx1, Dus1l, Dus2, Dusp10, Dusp2, Dut, Dvl1, Dvl3, Dync1i2, Dync2h1, Dynlt2b, Dzip1l, E2f3, E2f7, Eaf1,
Eaf2, Ebag9, Ecd, Ece1, Echs1, Ecscr, Edc4, Edem2, Eef1a1, Eef1akmt3, Eef1b2, Eef1g, Eef2k, Eef2kmt, Eefsec, Eeig2, Efcab14, Efcab7, Efhd2, Efr3b, Egln1, Egln2, Ehd2, Ehd3, Ei24,
Eid2, Eif2a, Eif2b1, Eif2b3, Eif2b4, Eif2s1, Eif3e, Eif3g, Eif3m, Eif4a1, Eif4a2, Eif4e1b, Eif5a, Eif5b, Eif6, Elac1, Elavl2, Elavl3, Elf2, Elmod2, Elovl2, Elovl5, Elovl6, Elp2, Emb,
Emc10, Emc3, Emc4, Emc7, Emg1, Eml3, Eml5, Enah, Eng, Enho, Enkd1, Eno1, Enpp4, Entr1, Eomes, Ep400, Epg5, Epha1, Epha7, Ephb6, Epm2aip1, Epn1, Epo, Epop, Eprs1,
Eps15, Erbb2, Erc2, Ercc1, Ercc2, Ercc3, Ercc5, Erfe, Ergic1, Eri2, Erich2, Erlin1, Erlin2, Ermp1, Ern1, Ero1a, Erp29, Errfi1, Espl1, Esrp2, Esrra, Etfbkmt, Etfdh, Etfrf1, Etnk2,
Ets2, Etv1, Etv4, Eva1b, Evi5, Exoc7, Exosc3, Exosc4, Exosc8, Exosc9, Eya4, Ezh2, Faah, Faap100, Fabp5, Fads6, Faf2, Fam110a, Fam114a2, Fam117b, Fam120a, Fam133b, Fam149b, Fam168a, Fam171a2,
Fam171b, Fam193a, Fam221b, Fam227a, Fam227b, Fam229b, Fam3c, Fam53a, Fam53c, Fam78b, Fam81a, Fam89b, Fam8a1, Fancd2, Fancl, Fancm, Fank1, Far1, Fastkd3, Fat1, Fbf1, Fbh1, Fblim1, Fbxl13, Fbxl18,
Fbxl21, Fbxl9, Fbxo21, Fbxo24, Fbxo25, Fbxo31, Fbxo42, Fbxo46, Fbxo6, Fbxo9, Fbxw4, Fbxw7, Fbxw8, Fcho1, Fchsd1, Fdx2, Fech, Fem1a, Fem1b, Fem1c, Fermt2, Fgd4, Fgf18, Fgf4, Fgf9,
Fgfr2, Fgfrl1, Fhdc1, Fhl4, Fibp, Fignl1, Filip1l, Fis1, Fitm2, Fkbp1a, Fkbp3, Fkbp9, Flcn, Flnb, Flot1, Flt3l, Fmc1, Fnbp4, Fnip2, Fos, Foxh1, Foxj1, Foxj3, Foxn3, Foxn4,
Foxo6, Foxp4, Foxs1, Fpgt, Fra10ac1, Frat1, Frg1, Frg2f1, Frmd6, Fstl3, Fstl5, Fubp3, Furin, Fut10, Fxr1, Fyttd1, Fzd5, G2e3, G3bp2, Gaa, Gab1, Gadd45g, Gak, Galk2, Galns,
Galnt2, Galnt3, Galr3, Gamt, Gapdh, Garem1, Garin5a, Gart, Gas2, Gas2l1, Gas2l3, Gatad2a, Gatad2b, Gatb, Gatc, Gba1, Gbe1, Gbx1, Gbx2, Gcat, Gcc1, Gcfc2, Gcgr, Gclc, Gda,
Gdf5, Gdi1, Gdpgp1, Gemin4, Gemin6, Gemin7, Gen1, Get1, Gfm1, Gfm2, Gfod1, Gfpt1, Gfpt2, Gga2, Gga3, Ggct, Ggcx, Ggh, Ggn, Ggnbp2, Ggt7, Gin1, Ginm1, Gins2, Gins4,
Gipc1, Git1, Gjb3, Glb1l, Glg1, Glis2, Glmn, Glo1, Glod4, Glrx2, Glrx3, Glud1, Glul, Gm11175, Gm20390, Gm20715, Gm21985, Gm26938, Gm26965, Gm28036, Gm28043, Gm29394, Gm42878, Gm9776, Gm9903,
Gm9945, Gmeb2, Gmfb, Gmfg, Gmip, Gmnn, Gmpr2, Gnai2, Gnal, Gnao1, Gnb1, Gnb2, Gnb4, Gne, Gng10, Gng12, Gng2, Gng5, Gnpda1, Gnptab, Golga1, Golga5, Golga7, Golm2, Gopc,
Gorab, Gosr1, Gosr2, Got2, Gpatch11, Gpatch8, Gpc4, Gpcpd1, Gpha2, Gphr, Gpr146, Gpr20, Gprin1, Gps2, Gpx1, Gpx4, Gramd1a, Gramd1b, Grcc10, Greb1, Grhpr, Grid1, Grk3, Grwd1, Gse1,
Gsk3b, Gsn, Gss, Gstp3, Gtf2b, Gtf2h3, Gtf2h4, Gtf2ird1, Gtf2ird2, Gtf3a, Gtf3c3, Gtf3c5, Gtpbp10, Gtpbp2, Gtpbp4, Gtpbp6, Gucd1, Guf1, Gys1, H2ac11, H2ac13, H2ac22, H2ac23, H2ac4, H2ac6,
H2ac7, H2ac8, H3-3a, H3c2, H4c1, Hace1, Hapln4, Haspin, Hat1, Haus6, Hbq1b, Hcrtr1, Hdac10, Hdgfl2, Hdhd2, Hdlbp, Heatr5a, Heatr5b, Heatr6, Hectd1, Hectd3, Hectd4, Helb, Hells, Helq,
Hemk1, Herpud1, Hic1, Hinfp, Hint2, Hint3, Hip1, Hist1h2ap, Hjurp, Hmbox1, Hmces, Hmcn2, Hmg20a, Hmgb1, Hmgcs1, Hmox1, Hnrnpa2b1, Hnrnpf, Hnrnph1, Hnrnpk, Hnrnpu, Hnrnpul1, Hook2, Hormad2, Hoxa4,
Hpca, Hps4, Hs1bp3, Hs3st3b1, Hs3st6, Hs6st3, Hsbp1, Hsd11b2, Hsd17b11, Hsd17b7, Hsdl2, Hsp90aa1, Hsp90ab1, Hsp90b1, Hspa5, Hspa9, Hsph1, Htatip2, Htr3a, Htr5a, Htra2, Hus1, Hvcn1, Hyal2, Hycc2,
Iah1, Ibtk, Icam1, Ice1, Ice2, Icmt, Idh1, Idh3b, Ift20, Ift22, Ift46, Ift54, Ift56, Ift80, Ift88, Igdcc3, Igf2bp1, Igf2r, Igfbp2, Igfbp4, Igfbpl1, Ighmbp2, Igsf9, Ikzf5, Ilf2,
Ilk, Ilkap, Impa2, Impdh1, Inf2, Ing2, Ing3, Inhca, Ino80b, Inpp5e, Insig1, Insl3, Insr, Ints10, Ints11, Ints14, Ints2, Ints3, Ints5, Ints9, Ip6k2, Ipmk, Ipo7, Ipo9, Ipp,
Iqank1, Iqcb1, Iqgap1, Iqsec1, Irak1, Irak2, Ireb2, Irf5, Irf9, Irx5, Isca2, Iscu, Ism2, Isy1, Itfg2, Itga3, Itgb1, Itgb1bp1, Itgb3bp, Itm2b, Itpk1, Itpka, Itpr2, Itprip, Itsn1,
Izumo2, Jade1, Jade3, Jak2, Jarid2, Jmjd6, Jpt2, Kansl1, Kansl2, Kansl3, Kat14, Kat6a, Kat6b, Kazald1, Kbtbd4, Kbtbd6, Kbtbd7, Kcmf1, Kcna3, Kcnb1, Kcnc1, Kcng1, Kcnh1, Kcnh2, Kcnh5,
Kcnip3, Kcnj11, Kcnj4, Kcnk1, Kcnk15, Kcnk5, Kcnq4, Kcnt2, Kctd15, Kctd18, Kctd2, Kctd20, Kctd3, Kctd5, Kctd6, Kctd9, Kdelr1, Kdelr2, Kdf1, Kdg4, Kdm1a, Kdm2b, Kdm3b, Kdm5b, Kdsr,
Keap1, Khdrbs1, Khdrbs2, Khnyn, Kiaa0895, Kif13a, Kif17, Kif20a, Kif21b, Kif2a, Kifc3, Kin, Kit, Kitl, Kiz, Klf11, Klf13, Klf3, Klhdc8b, Klhl15, Klhl17, Klhl2, Klhl20, Klhl7, Klhl8,
Klk1b22, Kmt2a, Kmt2b, Kmt2d, Kmt5b, Knstrn, Kpna1, Krr1, Ksr2, Ktn1, Kxd1, L3mbtl1, Lama1, Lamc1, Lamp1, Lamtor2, Large1, Large2, Larp1, Larp4, Larp4b, Lasp1, Lats2, Lbhd1, Lcorl,
Ldb1, Ldlrad3, Lekr1, Lemd3, Leng8, Leprot, Letm2, Lhpp, Lias, Limk2, Lin54, Liph, Lipt2, Litaf, Llgl1, Lmbr1, Lmbr1l, Lmbrd1, Lmna, Lmnb1, Lnx2, Lonp1, Loxl3, Lpar2, Lpar3,
Lpar6, Lpcat4, Lpgat1, Lpin2, Lpin3, Lrch3, Lrch4, Lrfn1, Lrfn3, Lrig3, Lrp12, Lrp2, Lrp3, Lrp5, Lrpprc, Lrr1, Lrrc1, Lrrc24, Lrrc27, Lrrc28, Lrrc38, Lrrc41, Lrrc59, Lrrc73, Lrrc75a,
Lrrc8c, Lrrc8d, Lrrc8e, Lrrc9, Lrrcc1, Lrriq3, Lrriq4, Lrrk2, Lsg1, Lsm10, Lsm2, Lsm3, Lsm5, Ltbp4, Ltbr, LTO1, Luc7l2, Luc7l3, Ly6e, Lyrm9, Maco1, Macrod2, Macroh2a1, Mad2l2, Madd,
Maf1, Mafk, Magi2, Magi3, Maip1, Maml1, Man2c1, Manbal, Maneal, Map1a, Map2, Map2k1, Map2k4, Map2k5, Map3k5, Map4k5, Map7, Mapk8ip1, Mapkap1, Mapkapk2, Mapkapk5, Mapt, Marchf5, Marchf7, Marchf8,
Marf1, Marveld1, Marveld2, Marveld3, Mast1, Mast4, Matk, Mbd2, Mbd3, Mbip, Mcam, Mcat, Mcee, Mcf2l, Mcm2, Mcm3ap, Mcm4, Mcm6, Mcm7, Mcph1, Mctp2, Mcts2, Mcu, Mdk, Mdp1,
Me2, Meaf6, Med13l, Med16, Med17, Med25, Med4, Med6, Med9, Mef2b, Megf10, Megf11, Megf8, Mei1, Mei4, Meiosin, Memo1, Mertk, Mesd, Metap1, Metap2, Mettl1, Mettl15, Mettl16, Mettl22,
Mettl23, Mettl5, Mettl6, Mettl9, Mfap1a, Mfap1b, Mfap3, Mff, Mfge8, Mfn1, Mfn2, Mfsd11, Mfsd2b, Mgat4a, Mgme1, Mgst3, Mia2, Micos10, Micu1, Mideas, Midn, Mief1, Mien1, Mier1, Mif4gd,
Miga1, Mims1, Mindy1, Minpp1, Mipep, Mis12, Mis18bp1, Mitd1, Mkln1, Mknk1, Mkrn3, Mlh1, Mlh3, Mllt1, Mllt10, Mllt3, Mmaa, Mmadhc, Mmd, Mmgt2, Mmp14, Mmp17, Mnat1, Mnd1, Mnt,
Mob1b, Mob4, Mocs3, Mon1b, Morc2a, Morc3, Morn1, Mosmo, Mov10, Mphosph10, Mphosph9, Mplkip, Mpnd, Mpp7, Mpped2, Mpv17, Mre11a, Mreg, Mrfap1, Mrm2, Mrm3, Mrnip, Mroh8, Mrpl1, Mrpl11,
Mrpl12, Mrpl13, Mrpl14, Mrpl16, Mrpl2, Mrpl20, Mrpl21, Mrpl28, Mrpl3, Mrpl30, Mrpl33, Mrpl34, Mrpl36, Mrpl39, Mrpl41, Mrpl44, Mrpl48, Mrpl57, Mrpl58, Mrpl9, Mrps10, Mrps15, Mrps16, Mrps18b, Mrps18c,
Mrps21, Mrps24, Mrps27, Mrps28, Mrps31, Mrps33, Mrps35, Mrps5, Mrps7, Msh4, Msi2, Msl2, Msl3l2, Msrb1, Msrb2, Mtbp, Mtcl1, Mterf4, Mtf2, Mtfr1, Mtfr1l, Mtg1, Mthfd1l, Mthfr, Mtif2,
Mtln, Mtmr10, Mtmr12, Mtmr14, Mtmr2, Mtrex, Mtrr, Mtss2, Mturn, Mtus1, Mvb12b, Mxi1, Myef2, Myg1, Myh14, Myl12a, Myl12b, Myl6b, Mymx, Myrf, Naa12, Naa30, Naa35, Naa38, Naa50,
Nabp1, Nabp2, Nadk, Nadk2, Naf1, Nanos1, Nat8l, Naxd, Naxe, Nbas, Nbea, Nbeal1, Nbeal2, Ncald, Ncam1, Ncapg, Ncbp2, Ncbp2as2, Ncbp3, Nceh1, Nckap1, Ncln, Ncoa1, Ncoa5, Ncoa6,
Ncs1, Ndc1, Ndc80, Ndel1, Ndfip2, Ndor1, Ndrg2, Ndrg3, Ndufa12, Ndufa13, Ndufa7, Ndufab1, Ndufaf1, Ndufaf6, Ndufaf7, Ndufb3, Ndufb5, Ndufb7, Ndufb8, Ndufb9, Ndufc1, Ndufc2, Ndufs1, Ndufs2, Ndufs3,
Ndufs7, Ndufv1, Ndufv2, Necap2, Nectin3, Nedd1, Nedd4, Nedd4l, Nedd8, Neil1, Neil3, Nek4, Nek6, Nek9, Nelfa, Nelfb, Nelfe, Nenf, Nes, Net1, Neurog1, Nfat5, Nfatc3, Nfe2l1, Nfia,
Nfkbie, Nfkbil1, Nfkbiz, Nfs1, Nfxl1, Nfya, Nhlrc3, Niban2, Nif3l1, Nipsnap1, Nipsnap2, Nisch, Nit1, Nkap, Nkd2, Nkiras1, Nkiras2, Nkpd1, Nle1, Nmbr, Nme1, Nme4, Nmral1, Noa1, Nob1,
Nol12, Nol4l, Nol8, Nolc1, Nop2, Nop53, Nop56, Nop58, Nop9, Nopchap1, Nosip, Notch3, Notch4, Npc2, Npepps, Npl, Nppc, Nptn, Nptxr, Nqo2, Nr1h3, Nr2c2, Nr2f6, Nr4a1, Nr5a2,
Nrarp, Nrbf2, Nrtn, Nsa2, Nsfl1c, Nsl1, Nsmce2, Nsmce3, Nsun6, Nt5c2, Nt5dc3, Nt5m, Ntf5, Nthl1, Ntn1, Ntn3, Ntsr2, Nuak1, Nub1, Nubpl, Nudt1, Nudt17, Nudt19, Nudt7, Nufip2,
Numbl, Nup133, Nup155, Nup205, Nup35, Nup37, Nup43, Nup54, Nup88, Nusap1, Nutf2, Nvl, Nxf1, Nxph3, Nxph4, Nynrin, Oard1, Obi1, Ociad1, Ocln, Odf2, Odr4, Ogg1, Ogt, Oip5,
Ola1, Olfm1, Olfml2b, Olig1, Oma1, Opa1, Orc1, Orc3, Ormdl2, Osbp2, Osbpl11, Osbpl1a, Osbpl7, Osgep, Ost4, Otub2, Otud4, Otud7b, P2ry2, P2ry6, P4hb, Pa2g4, Pabir1, Pabpc4, Pacrgl,
Pacs1, Pacsin2, Pacsin3, Pafah2, Pagr1b, Pakap, Palb2, Pald1, Palm3, Pals2, Pan3, Pank2, Panx1, Paqr3, Paqr8, Pard3, Parl, Parm1, Parp2, Parpbp, Pars2, Patj, Patl1, Patz1, Paxip1,
Pcbd2, Pcbp1, Pcbp2, Pcbp4, Pcdh9, Pcdhgc3, Pcf11, Pcid2, Pclo, Pcna, Pcnp, Pcnx4, Pcolce, Pcsk4, Pcsk5, Pcsk6, Pdap1, Pdcd11, Pdcd2l, Pdcd5, Pdcd6ip, Pdcl, Pde4d, Pde4dip, Pdgfra,
Pdia3, Pdss1, Pdxk, Pdxp, Peak1, Pear1, Pebp1, Pef1, Pemt, Pes1, Pet117, Pex1, Pex12, Pex13, Pex3, Pex5l, Pfas, Pfdn2, Pfdn5, Pfdn6, Pfkfb3, Pfn4, Pgam1, Pgam5, Pgap2,
Pgd, Pgk1, Pgls, Pgm2l1, Pgs1, Phax, Phb2, Phf13, Phf14, Phf21a, Phf21b, Phf3, Phip, Phlda3, Phlpp2, Phospho2, Phrf1, Phyhd1, Phykpl, Pi4k2b, Pi4ka, Pias1, Pias2, Pias3, Picalm,
Pidd1, Pigc, Pigg, Pigh, Pigo, Pigp, Pigq, Pigt, Pik3ca, Pik3r2, Pip4k2a, Pip4p2, Pip5k1c, Pipox, Pisd, Pkd2l2, Pkia, Pkm, Pkn1, Pkn2, Pkn3, Pkp2, Pkp3, Pla2g6, Plag1,
Plagl2, Plat, Pld2, Pld3, Pld6, Plekha3, Plekha5, Plekha8, Plekhb1, Plekhg2, Plekhg4, Plekhg5, Plekhm2, Plekhm3, Plekho2, Pllp, Plod2, Plpp2, Plxna1, Pm20d2, Pmaip1, Pmm2, Pmpca, Pnkd, Pnn,
Pnpla2, Pnpla7, Pnpla8, Poc1b, Podxl, Pofut1, Pogz, Poldip3, Pole, Pole3, Poli, Polq, Polr1b, Polr1d, Polr1h, Polr1has, Polr2a, Polr2b, Polr2c, Polr2f, Polr2g, Polr2j, Polr2m, Polr3a, Polr3b,
Polr3c, Polr3d, Polr3e, Pomp, Pon2, Pop1, Pop7, Popdc1, Por, Pou2f1, Pou4f1, Pou6f1, Ppa1, Ppara, Ppcs, Ppfibp2, Pphln1, Ppid, Ppif, Ppig, Ppil3, Ppil4, Ppip5k1, Ppl, Ppm1b,
Ppm1f, Ppm1h, Ppm1l, Ppp1ca, Ppp1cc, Ppp1r10, Ppp1r11, Ppp1r12a, Ppp1r13b, Ppp1r13l, Ppp1r2, Ppp1r9a, Ppp1r9b, Ppp2r1b, Ppp2r5d, Ppp3cb, Ppp4r1, Ppp4r3a, Ppp4r4, Ppp6c, Ppp6r1, Pprc1, Ppwd1, Pradc1, Praf2,
Prcd, Prdm11, Prdm9, Prdx1, Prelid2, Prep, Prepl, Prkaa1, Prkab1, Prkab2, Prkag1, Prkag2, Prkar2b, Prkcd, Prkdc, Prmt3, Prn, Prnp, Prob1, Proser1, Prpf3, Prpf38a, Prpsap1, Prr14l, Prrc2b,
Prrg2, Prss48, Prxl2a, Prxl2c, Psap, Psd2, Psip1, Psma1, Psma4, Psmb2, Psmb3, Psmb6, Psmb7, Psmc2, Psmc4, Psmc6, Psmd12, Psmd14, Psmd2, Psmd6, Psmd7, Psmd9, Psme4, Psmf1, Psmg1,
Psmg3, Ptbp1, Ptbp2, Ptcd2, Ptch2, Ptdss2, Pten, Ptges3, Ptgr3, Pth1r, Ptk7, Ptms, Ptov1, Ptp4a1, Ptp4a2, Ptpn21, Ptpn3, Ptpn6, Ptpn9, Ptpra, Ptpre, Ptprn2, Ptprs, Pum3, Purg,
Pus10, Pus3, Pwp2, Pxk, Pxmp2, Pxn, Pygo2, Pym1, Pyroxd1, Qdpr, Qrich1, Qser1, R3hcc1l, Rab10, Rab11fip2, Rab12, Rab22a, Rab27a, Rab2a, Rab33b, Rab34, Rab35, Rab3il1, Rab40c, Rab5a,
Rabac1, Rabep1, Rabgap1, Rabggtb, Rad1, Rad51ap2, Rad51c, Rad51d, Rad54b, Rad54l2, Raf1, Rai1, Rala, Ralbp1, Ralgds, Ralgps2, Raly, Ranbp9, Rap1a, Rap1b, Rap1gap, Rap2a, Rap2c, Rapgef1, Rapgef6,
Rapgefl1, Raph1, Rarg, Rars2, Rasal2, Rasd2, Rasgef1b, Rasgrp2, Rasl11a, Rassf1, Rassf2, Rassf7, Rbak, Rbbp4, Rbbp5, Rbck1, Rbm12, Rbm15b, Rbm17, Rbm19, Rbm20, Rbm22, Rbm26, Rbm33, Rbm34,
Rbm39, Rbm48, Rbm8a, Rbpj, Rbpjl, Rbpms, Rc3h1, Rc3h2, Rcan1, Rcbtb2, Rcc1, Rcc2, Rce1, Rcor2, Rdh10, Rdh13, Reep2, Rell2, Rem1, Repin1, Reps1, Rer1, Resf1, Rest, Rev3l,
Rexo4, Rexo5, Rfc3, Rfesd, Rffl, Rfk, Rflnb, Rfx3, Rfx5, Rfx7, Rgcc, Rgl2, Rgs16, Rgs7, Rhbdd3, Rhoa, Rhobtb3, Rhof, Rhog, Rhot1, Rhpn2, Ric8a, Rida, Rif1, Rilpl1,
Rimklb, Ring1, Rint1, Rmi1, Rmnd5a, Rmnd5b, Rmp64, Rnaseh2c, Rnf10, Rnf103, Rnf111, Rnf115, Rnf126, Rnf130, Rnf141, Rnf144a, Rnf146, Rnf149, Rnf166, Rnf185, Rnf2, Rnf207, Rnf216, Rnf220, Rnf38,
Rnf39, Rnf4, Rnf41, Rnf44, Rnf7, Rnf8, Rnmt, Rnpc3, Rnps1, Ro60, Rock1, Rom1, Romo1, Rpain, Rpap2, Rpe, Rpia, Rpl13a, Rpl15, Rpl18, Rpl19, Rpl22, Rpl23a, Rpl24, Rpl26,
Rpl27, Rpl27a, Rpl29, Rpl3, Rpl35, Rpl36, Rpl36a, Rpl37, Rpl4, Rpl41, Rpl7l1, Rpl9, Rpn2, Rpp21, Rpp25, Rprd1a, Rprd1b, Rps10, Rps11, Rps12, Rps17, Rps18, Rps19, Rps19bp1, Rps2,
Rps20, Rps21, Rps23rg1, Rps28, Rps4x, Rps6, Rps6ka1, Rps6ka5, Rps6kb2, Rps6kc1, Rps7, Rps9, Rpusd4, Rraga, Rrbp1, Rrp15, Rrp1b, Rrp36, Rrp8, Rsad1, Rsl24d1, Rspo1, Rtcb, Rtel1, Rtkn2,
Rtn4, Rubcn, Rufy2, Rundc3a, Rwdd1, Rxrb, Ryk, Ryr2, S100a6, S1pr3, Saal1, Sack1g, Sack1h, Sacm1l, Samd1, Samtor, Sar1a, Sar1b, Sart1, Sart3, Sav1, Saysd1, Sbds, Sbk1, Sbk2,
Sbno2, Sc5d, Scaf8, Scamp3, Scarb1, Scarb2, Scg3, Scmh1, Scn3b, Sco1, Sco2, Scp2, Scrn3, Scube1, Scyl1, Scyl3, Sdad1, Sde2, Sdf2, Sdhaf3, Sdk1, Sec13, Sec16a, Sec22b, Sec24a,
Sec61a1, Sec61b, Secisbp2l, Selenoh, Selenov, Sema4a, Sema6b, Sema6c, Senp1, Senp5, Sephs1, Sephs2, Septin11, Septin2, Septin7, Serf1, Serf2, Sergef, Serp1, Serpine2, Set, Setbp1, Setd1a, Sf1, Sf3a3,
Sfi1, Sfmbt1, Sfr1, Sfrp1, Sfrp2, Sfxn5, Sgcb, Sgk3, Sgms1, Sgpp2, Sgsm1, Sgsm2, Sgtb, Sh2b1, Sh2b3, Sh3bgrl2, Sh3bp1, Sh3gl1, Sh3glb1, Sh3pxd2a, Sh3pxd2b, Sh3rf1, Shank1, Sharpin, Shisa5,
Shisal2a, Shld1, Shld2, Shoc2, Shq1, Shroom3, Siah2, Sidt2, Sigmar1, Sik2, Sin3a, Sinhcaf, Sipa1l1, Sir2l1, Sirt1, Ska3, Skic2, Skic8, Skil, Slbp, Slc12a2, Slc12a6, Slc13a5, Slc15a4, Slc16a1,
Slc16a3, Slc17a5, Slc1a5, Slc22a7, Slc23a2, Slc25a1, Slc25a10, Slc25a28, Slc25a29, Slc25a32, Slc25a33, Slc25a35, Slc25a36, Slc25a39, Slc25a40, Slc25a5, Slc25a51, Slc26a2, Slc27a3, Slc27a4, Slc2a1, Slc30a1, Slc30a9, Slc33a1, Slc35a1,
Slc35a4, Slc35b1, Slc35f1, Slc35f2, Slc35g1, Slc36a1, Slc38a6, Slc38a9, Slc39a13, Slc39a14, Slc39a3, Slc39a6, Slc39a7, Slc44a1, Slc44a2, Slc45a3, Slc45a4, Slc47a1, Slc48a1, Slc4a11, Slc4a1ap, Slc4a2, Slc4a5, Slc50a1, Slc52a3,
Slc6a9, Slc71a2, Slc75a1, Slc7a10, Slc9a8, Slk, Slmap, Slx1b, Smarca4, Smarcc2, Smarcd1, Smc2, Smc4, Smc5, Smc6, Smdt1, Smg7, Smg8, Smg9, Smim1, Smim11, Smim12, Smim33, Smim8, Smn1,
Smndc1, Smo, Smox, Smpd4, Smpdl3b, Smu1, Smurf1, Snap29, Snapc2, Snapc4, Snapin, Snd1, Snf8, Snn, Snrnp200, Snrnp27, Snrnp48, Snrnp70, Snrpa1, Snrpb, Snrpb2, Snrpc, Snrpd1, Snrpd3, Snrpe,
Sntb2, Snu13, Snw1, Snx10, Snx14, Snx17, Snx18, Snx19, Snx21, Snx27, Snx5, Snx6, Snx8, Sobp, Socs1, Socs6, Sod2, Son, Sox11, Sox12, Sox15, Sp1, Sp3, Sp6, Spart,
Spata1, Spata6, Spata7, Spc25, Spdl1, Spdye4b, Specc1, Speg, Spg11, Sphk1, Sphk2, Spns1, Spo11, Spout1, Spred1, Spred2, Spred3, Spry2, Spry4, Spryd3, Sptan1, Sptlc1, Sra1, Srbd1, Srcin1,
Srebf1, Srek1ip1, Srf, Srfbp1, Srgap1, Srp68, Srpk1, Srpk2, Srrd, Srrm2, Srrm3, Srrt, Srsf2, Ss18, Ss18l2, Ssbp1, Ssbp2, Ssbp3, Ssh1, Ssh2, Ssr1, St3gal2, St3gal3, St6galnac2, St6galnac6,
St7, Stard3, Stard3nl, Stard9, Stat3, Stbd1, Steap1, Steap3, Stim1, Stim2, Stk11, Stk16, Stk3, Stk32c, Stk39, Stk4, Stkld1, Stoml1, Stoml2, Ston1, Stradb, Strbp, Strn3, Stx16, Stx18,
Stx2, Stx4a, Stx6, Stx8, Stxbp4, Styx, Sucla2, Suds3, Sufu, Sugct, Sult4a1, Sumf1, Sumo2, Sun1, Supt20, Supt4a, Supt7l, Supv3l1, Surf4, Svil, Svop, Syde2, Syf2, Syncrip, Syndig1l,
Syne3, Syngr4, Syp, Szrd1, Tab1, Tab2, Taco1, Tada3, Taf10, Taf11, Taf1b, Taf1c, Taf4, Tango2, Tank, Taok1, Taok3, Tapt1, Tardbp, Tars2, Tars3, Tatdn1, Tatdn3, Tbc1d10c, Tbc1d14,
Tbc1d19, Tbc1d20, Tbc1d23, Tbc1d24, Tbc1d7, Tbc1d8, Tbc1d9, Tbcc, Tbcd, Tbcel, Tbck, Tbl1xr1, Tbp, Tcaf2, Tcam1, Tcea1, Tcf12, Tcf15, Tcf19, Tcf3, Tcf4, Tcof1, Tcp11l2, Tcta, Tdp1,
Tdrd1, Tdrd3, Tdrd7, Tdrkh, Tec, Tecpr1, Tedc1, Tefm, Tenm3, Tent2, Tent4a, Tert, Tesk1, Tex10, Tex14, Tex19.1, Tex2, Tex261, Tfdp1, Tfeb, Tfip11, Tfrc, Tgds, Tgfa, Tgfb3,
Tgif1, Tgs1, Them4, Thg1l, Thoc1, Thoc3, Thoc6, Thop1, Thra, Thsd1, Timcc, Timeless, Timm10, Timm10b, Timm13, Timm44, Tinf2, Tipin, Tjp2, Tk1, Tk2, Tle3, Tle4, Tlk2, Tm2d1,
Tm9sf1, Tma16, Tmbim1, Tmbim4, Tmc6, Tmc8, Tmed2, Tmed9, Tmem101, Tmem108, Tmem109, Tmem11, Tmem115, Tmem116, Tmem120b, Tmem126b, Tmem132a, Tmem143, Tmem150a, Tmem167b, Tmem175, Tmem177, Tmem183a, Tmem186, Tmem191,
Tmem192, Tmem203, Tmem208, Tmem222, Tmem223, Tmem238, Tmem242, Tmem245, Tmem248, Tmem25, Tmem260, Tmem263, Tmem267, Tmem35b, Tmem41b, Tmem42, Tmem44, Tmem52, Tmem53, Tmem63a, Tmem63b, Tmem68, Tmem69, Tmem80, Tmem88,
Tmem8b, Tmod3, Tmpo, Tmsb10, Tmt1a, Tmtc3, Tnfaip1, Tnfrsf12a, Tnfrsf1a, Tnks2, Tnpo1, Tnpo2, Tnpo3, Tnrc18, Tob1, Tom1l1, Tomm22, Tomm7, Tomm70a, Top3b, Top6bl, Topbp1, Tor1aip1, Tor1aip2, Tpd52l2,
Tpgs2, Tph2, Tpm4, Tppp, Tpr, Tpra1, Tpt1, Trabd2b, Trak2, Tram1, Tram2, Trappc5, Trex1, Trh, Triap1, Trib3, Trim14, Trim3, Trim32, Trim34a, Trim39, Trim44, Trim52, Trim71, Trip4,
Trip6, Trmt10c, Trmt5, Trmt9b, Trmu, Trnau1ap, Trp53, Trp53bp2, Trp53i11, Trp53rka, Trp53rkb, Trpm8, Trrap, Tsc2, Tsc22d1, Tsc22d2, Tsen15, Tsen54, Tsfm, Tsku, Tsn, Tsnax, Tspan9, Tsr1, Tssk3,
Tssk6, Ttc12, Ttc21b, Ttc27, Ttc4, Ttc41, Ttc9b, Ttc9c, Tti1, Ttll4, Ttn, Ttyh1, Ttyh2, Ttyh3, Tuba1b, Tubb2a, Tubb5, Tubd1, Tube1, Tubgcp3, Tubgcp5, Tulp2, Tut1, Tut4, Txn1,
Txndc11, Txndc15, Txndc17, Txndc9, Txnl4a, Txnl4b, Txnrd2, Tyw1, Tyw2, Tyw5, U2af1, U2surp, Uap1l1, Uba2, Ubac2, Ubald1, Ubap2, Ubap2l, Ubc, Ube2a, Ube2b, Ube2d2a, Ube2e3, Ube2f, Ube2j2,
Ube2m, Ube2q1, Ube2q2, Ube2ql1, Ube2v1, Ube2z, Ube3d, Ubiad1, Ubn2, Ubp1, Ubqln1, Ubqln4, Ubr4, Ubtd2, Ubxn7, Uchl5, Uck1, Uck2, Ufl1, Ufsp1, Ugcg, Ugp2, Ugt8a, Uhrf2, Uimc1,
Umps, Unc13b, Unc50, Unc80, Unkl, Upf2, Upf3a, Uqcc6, Uqcrh, Urgcp, Usp10, Usp12, Usp14, Usp15, Usp16, Usp19, Usp2, Usp21, Usp22, Usp3, Usp30, Usp34, Usp37, Usp38, Usp4,
Usp42, Usp43, Usp48, Usp53, Uspl1, Ust, Utp14b, Utp23, Utp25, Utp3, Vamp1, Vamp4, Vamp5, Vars1, Vcl, Vdac1, Vgll4, Vhl, Vpreb1a, Vps11, Vps13b, Vps16, Vps18, Vps25, Vps26b,
Vps28, Vps35, Vps36, Vps37b, Vps37d, Vps41, Vps51, Vps52, Vps72, Vps9d1, Vstm2l, Vta1, Vti1a, Vwf, Wars1, Wasf2, Washc1, Washc4, Washc5, Wbp4, Wdfy1, Wdhd1, Wdr1, Wdr11, Wdr18,
Wdr24, Wdr25, Wdr31, Wdr36, Wdr41, Wdr45b, Wdr46, Wdr5, Wdr53, Wdr5b, Wdr7, Wdr70, Wdr73, Wdr75, Wdr76, Wdr82, Wdr89, Wdsub1, Wfdc3, Whamm, Whrn, Wiz, Wnk2, Wnk4, Wnt4,
Wnt5b, Wnt9a, Wnt9b, Wrap53, Wrn, Wrnip1, Wsb2, Wtap, Wwc2, Wwox, Xkr6, Xkr7, Xpc, Xpo1, Xpo4, Xrn1, Xtbd1, Yap1, Ybx3, Yif1a, Yipf2, Yipf6, Yjefn3, Ylpm1, Ypel1,
Ythdf1, Ythdf2, Ythdf3, Ywhab, Ywhae, Ywhaz, Zbed6, Zbtb17, Zbtb24, Zbtb37, Zbtb39, Zbtb40, Zbtb41, Zbtb8os, Zc3h10, Zc3h11a, Zc3h7a, Zc3hav1, Zc3hc1, Zcchc14, Zcchc24, Zcchc4, Zcrb1, Zdhhc12, Zdhhc17,
Zdhhc20, Zdhhc21, Zdhhc23, Zdhhc5, Zdhhc6, Zdhhc7, Zer1, Zfand3, Zfand5, Zfp106, Zfp109, Zfp11, Zfp110, Zfp113, Zfp13, Zfp148, Zfp157, Zfp202, Zfp213, Zfp24, Zfp266, Zfp276, Zfp280d, Zfp326, Zfp329,
Zfp341, Zfp35, Zfp358, Zfp36, Zfp367, Zfp36l2, Zfp383, Zfp398, Zfp407, Zfp408, Zfp41, Zfp410, Zfp420, Zfp423, Zfp451, Zfp513, Zfp523, Zfp560, Zfp579, Zfp58, Zfp580, Zfp583, Zfp593, Zfp598, Zfp599,
Zfp609, Zfp639, Zfp64, Zfp661, Zfp68, Zfp687, Zfp688, Zfp703, Zfp707, Zfp709, Zfp740, Zfp746, Zfp768, Zfp786, Zfp820, Zfp821, Zfp839, Zfp846, Zfp85, Zfp850, Zfp87, Zfp90, Zfyve19, Zfyve27, Zgpat,
Zhx1, Zhx3, Zkscan2, Zkscan3, Zkscan6, Zkscan8, Zmpste24, Zmym4, Zmynd12, Zmynd8, Znhit6, Znrd2, Zswim5, Zswim8, Zwilch, Zyx

Transcription factor: Htatsf1 (HIV TAT specific factor 1)
